Organism: Homo sapiens
Source: Probes & Drugs

Targets (18):
- NPSR1 (neuropeptide S receptor 1): biochemical pActivity 5.2
- GMNN (geminin DNA replication inhibitor): biochemical pActivity 5.05
- ADORA2B (adenosine A2b receptor): biochemical pActivity 7.28; cellular pActivity 5.05
- MAPK1 (mitogen-activated protein kinase 1): biochemical pActivity 4.4
- FTL (ferritin light chain): biochemical pActivity 4.45
- HSD17B10 (hydroxysteroid 17-beta dehydrogenase 10): biochemical pActivity 4.7
- ADORA1 (adenosine A1 receptor): covalent; biochemical pActivity 9.15; cellular pActivity 8.57
- CYP2C9 (cytochrome P450 family 2 subfamily C member 9): biochemical pActivity 5.5
- PMP22 (peripheral myelin protein 22): biochemical pActivity 4.32
- HIF1A (hypoxia inducible factor 1 subunit alpha): biochemical pActivity 4.5
- CHRM1 (cholinergic receptor muscarinic 1): biochemical pActivity 4.92
- LMNA (lamin A/C): biochemical pActivity 7.75
- NFKB1 (nuclear factor kappa B subunit 1): biochemical pActivity 5.0
- ADORA2A (adenosine A2a receptor): biochemical pActivity 7.28; cellular pActivity 5.05
- CYP3A4 (cytochrome P450 family 3 subfamily A member 4): biochemical pActivity 5.5
- ALDH1A1 (aldehyde dehydrogenase 1 family member A1): biochemical pActivity 4.95
- PHKA2 (phosphorylase kinase regulatory subunit alpha 2): biochemical pActivity 4.4
- TSHR (thyroid stimulating hormone receptor): biochemical pActivity 5.9

Compound: FSCPX
